# swollen spore

Organism: Schizosaccharomyces pombe
Source: PomBase single-locus phenotype annotations

A cell morphology phenotype in which a spore has a larger volume than normal. In a swollen cell, both length and diameter are greater than normal, although the cell is only considered elongated if the length:diameter ratio is also greater than normal.

Genes whose perturbation gives this phenotype (2):
- cdc2 (cyclin-dependent protein kinase Cdk1/Cdc2): cdc2-N22 (amino_acid_mutation, Not assayed or wild type, microscopy) PMID:6581157
- mei3 (meiosis inducing protein Mei3;protein Mei3): mei3+ (wild_type, Overexpression, microscopy) PMID:3034608

Further genes annotated to more specific terms (3):
arp3, arc5, mge1

Identifier: FYPO:0000347
Synonyms: increased spore volume
Parent terms: is a swollen cell; is a abnormal spore morphology
Child terms with annotated genes: inviable swollen spore (3)
